cell development
Rattus norvegicus, Gene Ontology annotations

The cellular developmental process in which a specific cell progresses from an immature to a mature state. Cell development start once cell commitment has taken place.

Identifier: GO:0048468
Parent terms: is a anatomical structure development; is a cellular developmental process; part of cell differentiation
Child terms with annotated genes: chondrocyte development (32); epithelial cell development (238); osteoblast development (20); corneocyte development (4); germ cell development (454); programmed cell death involved in cell development (12); mesenchymal cell development (8); glial cell development (157); hemopoiesis (798); eosinophil differentiation (5); cell maturation (215); developmental cell growth (141); myoblast development (3); neuron development (1015); stem cell development (75); muscle cell development (209); cardiac cell development (95); notochord cell development (1); somatotropin secreting cell development (2); chorionic trophoblast cell development (1); establishment of blood-brain barrier (18); pigment cell development (2); renal interstitial fibroblast development (2); mesangial cell development (6); bone cell development (11); establishment of blood-retinal barrier (6)
Aspect: biological process
Further genes annotated only to more specific terms: 2580
Evidence codes: IBA biological aspect of ancestor; IEA electronic annotation; IEP expression pattern; ISO sequence orthology; ISS sequence or structural similarity; NAS non-traceable author statement; TAS traceable author statement

Genes annotated directly (6):
- Cyss (cystatin S): involved in, IEP PMID:1967932
- Irx5 (iroquois homeobox 5): acts upstream of or within, ISO | involved in, IBA
- Shh (sonic hedgehog signaling molecule): acts upstream of or within, ISO | involved in, ISS; IEA
- Sox10 (SRY-box transcription factor 10): involved in, NAS PMID:9412504
- Vav1 (vav guanine nucleotide exchange factor 1): involved in, TAS PMID:10395673
- Yy1 (YY1 transcription factor): involved in, ISO

Genes annotated directly: involved in, IEA; ISO (4):
Ezh2 Ncaph Smc2 Smc4

Genes annotated directly: acts upstream of or within, ISO (27):
- Arid5b (AT-rich interaction domain 5B)
- Bmp7 (bone morphogenetic protein 7)
- Chtf18 (chromosome transmission fidelity factor 18)
- Cyb5r4 (cytochrome b5 reductase 4)
- Dct (dopachrome tautomerase)
- Ercc1 (ERCC excision repair 1, endonuclease non-catalytic subunit)
- Fasn (fatty acid synthase)
- Ferd3l (Fer3-like bHLH transcription factor)
- Foxa2 (forkhead box A2)
- Foxe3 (forkhead box E3)
- Gak (cyclin G associated kinase)
- Gata1 (GATA binding protein 1)
- Gjc1 (gap junction protein, gamma 1)
- Hsf4 (heat shock transcription factor 4)
- Id2 (inhibitor of DNA binding 2)
- Igf1 (insulin-like growth factor 1)
- Irf6 (interferon regulatory factor 6)
- Lef1 (lymphoid enhancer binding factor 1)
- Maf (MAF bZIP transcription factor)
- Nkx2-2 (NK2 homeobox 2)
- Pex5 (peroxisomal biogenesis factor 5)
- Phox2b (paired-like homeobox 2b)
- Pla2g3 (phospholipase A2, group III)
- Skor2 (SKI family transcriptional corepressor 2)
- Smo (smoothened, frizzled class receptor)
- Tcf3 (transcription factor 3)
- Traf6 (TNF receptor associated factor 6)

Genes annotated directly: involved in, IBA (9):
Irx3, Zfp42, Axin2, Axin1, Yy2, Irx4, Mkx, Irx6, Irx1

Genes annotated directly: involved in, IEA (14):
- Ank1 (ankyrin 1)
- Ank2 (ankyrin 2)
- Ank3 (ankyrin 3)
- Cfh (complement factor H)
- Dhh (desert hedgehog signaling molecule)
- Farp2 (FERM, ARH/RhoGEF and pleckstrin domain protein 2)
- Inhba (inhibin subunit beta A)
- Itgb1 (integrin subunit beta 1)
- Lama5 (laminin subunit alpha 5)
- Mecp2 (methyl CpG binding protein 2)
- Megf10 (multiple EGF-like domains 10)
- Met (MET proto-oncogene, receptor tyrosine kinase)
- Prox1 (prospero homeobox 1)
- Trem2 (triggering receptor expressed on myeloid cells 2)
